GO term: mitochondrial protein processing
Species: Saccharomyces cerevisiae S288C
Database: Gene Ontology annotations
Description: The peptide cleavage of mitochondrial proteins, including cleavage contributing to their import.
Identifier: GO:0034982
Parent terms: is a protein processing
Aspect: biological process
Evidence codes: IBA biological aspect of ancestor; IDA direct assay; IGI genetic interaction; IMP mutant phenotype

Genes annotated directly (9):
- AFG3 (AAA family ATPase AFG3): involved in, IBA
- MAS1 (mitochondrial processing peptidase): involved in, IDA PMID:2007593
- MAS2 (mitochondrial-processing protease subunit alpha): involved in, IMP PMID:3061808
- YTA12 (m-AAA protease subunit YTA12): involved in, IBA
- OCT1 (metalloendopeptidase): involved in, IMP PMID:8035833
- ATP23 (putative metalloprotease): involved in, IMP (has input ATP6) PMID:17135288; IMP (has input ATP6) PMID:17135290; IBA
- STE23 (metalloendopeptidase): involved in, IGI with CYM1 PMID:28228553
- CYM1 (pitrilysin family metalloprotease): involved in, IGI with STE23 PMID:28228553
- UBX2 (Ubx2p): involved in, IMP PMID:31118508
